Organism: Homo sapiens
Source: Harmonizome
SNP-phenotype associations curated by ClinVar users from various sources

## Fibrochondrogenesis
Genes: COL11A1

## Acrodysostosis
A dysostosis that results_in shortening of interphalangeal joints located_in hand or located_in foot along with mental deficiency. (Human Disease Ontology, DOID_14669)
Genes: PRKAR1A

## Atrial fibrillation
A heart conduction disease that is characterized by uncoordinated electrical activity in the heart's upper chambers (the atria), which causes the heartbeat to become fast and irregular and has symptoms palpitations, weakness, fatigue, lightheadedness, dizziness, confusion, shortness of breath and chest pain. (Human Disease Ontology, DOID_0060224)
Genes: KCNE2, KCNQ1, SCN5A

## Alkaptonuria
An amino acid metabolic disorder that involves phenylalanine and tyrosine metabolism with the accumulation of homogentisic acid, a toxic tyrosine byproduct. (Human Disease Ontology, DOID_9270)
Genes: HGD

## Afibrinogenemia
Genes: CFI

## Denticles
Genes: DSPP

## Tritanopia
A color blindness that is characterised by a selective deficiency of blue vision, has_material_basis_in autosomal dominant inheritance of a mutation in the OPN1SW gene and is associated with a deficiency or absence of blue-sensitive cone photoreceptor function. (Human Disease Ontology, DOID_11661)
Genes: OPN1SW

## Unclassifed
Genes: RET

## Coproporphyria
Genes: CPOX

## Acroerythrokeratoderma
Genes: SLURP1

## Neurofibrosarcoma
Genes: MXI1

## Achromatopsia 5
Genes: PDE6C

## Achromatopsia 3
Genes: CNGB3

## Achromatopsia 4
Genes: GNAT2

## Histidinemia
A histidine metabolism disease that involves a deficiency of the enzyme histidase. (Human Disease Ontology, DOID_0060168)
Genes: HAL

## Atransferrinemia
OMIM mapping confirmed by DO. [SN]. (Human Disease Ontology, DOID_0050649)
Genes: TF

## Oculomelic amyoplasia
Distal arthrogryposis type 5 is an inherited developmental defect syndrome characterized by multiple congenital contractures of limbs, without primary neurologic and/or muscle disease that affects limb function, and ocular anomalies (ptosis, external ophtalmoplegia and/or strabismus). Intelligence is normal. (Orphanet Rare Disease Ontology, Orphanet_1154)
Genes: PIEZO2

## Anonychia
Aplasia of the nail. (Human Phenotype Ontology, HP_0001798)
Genes: RSPO4

## Choroideremia
OMIM mapping confirmed by DO. [SN]. (Human Disease Ontology, DOID_9821)
Genes: CHM

## Cystathioninuria
An elevated urinary concentration of cystathionine. (Human Phenotype Ontology, HP_0003153)
Genes: CTH

## Holoprosencephaly 3
Genes: SHH

## Lissencephaly 4
Genes: NDE1

## Paragangliomas 3
Genes: SDHC

## Photosensitive trichothiodystrophy
OMIM mapping confirmed by DO. [SN]. (Human Disease Ontology, DOID_2960)
Genes: GTF2H5

## Holoprosencephaly 4
Genes: TGIF1

## Nephronophthisis 15
Genes: CEP164

## Micropenis
Abnormally small penis. At birth, the normal penis is about 3 cm (stretched length from pubic tubercle to tip of penis) with micropenis less than 2.0-2.5 cm. (Human Phenotype Ontology, HP_0000054)
Genes: SRD5A2

## Dystonia 12
Rapid-onset dystonia-parkinsonism (RDP) is a very rare movement disorder, characterized by the abrupt onset of parkinsonism and dystonia, often triggered by physical or psychological stress. (Orphanet Rare Disease Ontology, Orphanet_71517)
Genes: ATP1A3

## Pseudoxanthoma elasticum
An autosomal recessive disease characterized by the accumulation of deposits of calcium and other minerals in elastic fibers, which are a component of connective tissue, this can result in changes in the skin, eyes, cardiovascular system and gastrointestinal system. (Human Disease Ontology, DOID_2738)
Genes: ABCC6

## Pelger-Huët anomaly
Genes: LBR


Collection: ClinVar Gene-Phenotype Associations
